RORB
Homo sapiens, miEAA, miRTarBase mature

microRNAs (16):
hsa-miR-519d-5p, hsa-miR-513c-3p, hsa-miR-5006-3p, hsa-miR-211-5p, hsa-miR-4684-5p, hsa-miR-3606-3p, hsa-miR-3675-3p, hsa-miR-623, hsa-miR-4755-5p, hsa-miR-4282, hsa-miR-513a-3p, hsa-miR-26b-5p, hsa-miR-335-5p, hsa-miR-6771-3p, hsa-miR-204-5p, hsa-miR-4446-5p
